Set: GOMF_CALCIUM_CHANNEL_INHIBITOR_ACTIVITY
Species: Mus musculus
Database: MSigDB 2026.2.Mm, GO molecular function
Description: calcium channel inhibitor activity
Exact source: GO:0019855

Members (15):
Calm1, Calm2, Calm3, Fkbp1b, Gstm7, Itpr1, Mcub, Micu1, Pacsin3, Phpt1, Rrad, Slc30a1, Stx1a, Tnni3, Ywhae
